Organism: Mus musculus
Source: CellMarker 2.0
Tissue: Brain
Condition: Glioblastoma

Marker genes (3):
- Itgam (integrin alpha M): experiment (PMID 32764562)
- Cx3cr1 (C-X3-C motif chemokine receptor 1): experiment (PMID 32764562)
- Fcgr1 (Fc receptor, IgG, high affinity I): reported as CD64; experiment (PMID 32764562)

Cell type: Monocyte, Brain, Glioblastoma
Cell Ontology: CL:0000576
Papers: Immune phenotyping of diverse syngeneic murine brain tumors identifies immunologically distinct types. Nature communications 2020 (PMID 32764562)
